Organism: Rattus norvegicus
Source: Gene Ontology annotations
Aspect: molecular function
Evidence codes: IBA biological aspect of ancestor; IDA direct assay; IEA electronic annotation; IMP mutant phenotype; ISO sequence orthology

Genes annotated directly (2):
- Lss: enables, IDA PMID:1429550; IDA PMID:7568116; IMP PMID:7568116; IEA; 2 more
- Spatc1l (spermatogenesis and centriole associated 1-like): enables, IEA

GO term: lanosterol synthase activity
Catalysis of the reaction: (S)-2,3-epoxysqualene = lanosterol. This is a cyclization reaction that forms the sterol nucleus.
Identifier: GO:0000250
Synonyms: 2,3-epoxysqualene-lanosterol cyclase activity; OSC; oxidosqualene-lanosterol cyclase activity; oxidosqualene:lanosterol cyclase activity
Parent terms: is a oxidosqualene cyclase activity
